fatty acid beta-oxidation
Pseudomonas aeruginosa PAO1, Gene Ontology annotations

A fatty acid oxidation process that results in the complete oxidation of a long-chain fatty acid. Fatty acid beta-oxidation begins with the addition of coenzyme A to a fatty acid, and occurs by successive cycles of reactions during each of which the fatty acid is shortened by a two-carbon fragment removed as acetyl coenzyme A; the cycle continues until only two or three carbons remain (as acetyl-CoA or propionyl-CoA respectively).

Identifier: GO:0006635
Parent terms: is a fatty acid catabolic process; is a fatty acid oxidation
Child terms with annotated genes: fatty acid beta-oxidation using acyl-CoA dehydrogenase (19)
Aspect: biological process
Evidence codes: IBA biological aspect of ancestor; IEA electronic annotation

Genes annotated directly (5):
- fadA: involved in, IBA; IEA
- fadB: involved in, IBA; IEA
- PA1737 (3-hydroxyacyl-CoA dehydrogenase): involved in, IBA; IEA
- PA1821 (enoyl-CoA hydratase): involved in, IEA
- PA2815 (acyl-CoA dehydrogenase): involved in, IEA

Genes annotated directly: involved in, IBA (17):
- PA0745 (enoyl-CoA hydratase)
- PA1018 (hypothetical protein)
- PA1023 (short-chain dehydrogenase)
- PA1240 (enoyl-CoA hydratase)
- PA1628 (3-hydroxyacyl-CoA dehydrogenase)
- PA1629 (enoyl-CoA hydratase)
- PA1748 (enoyl-CoA hydratase)
- PA2767 (enoyl-CoA hydratase)
- PA2841 (enoyl-CoA hydratase)
- PA2940 (acyl-CoA thiolase)
- PA3427 (short-chain dehydrogenase)
- PA3454 (acyl-CoA thiolase)
- PA3589 (acetyl-CoA acetyltransferase)
- PA3590 (3-hydroxyacyl-CoA dehydrogenase)
- PA3591 (enoyl-CoA hydratase)
- PA4980 (enoyl-CoA hydratase)
- pcaF (beta-ketoadipyl CoA thiolase)

Further genes annotated to more specific terms (18):
PA0879, PA2347, PA5400, PA2325, etfA, PA4994, PA1631, PA2346, PA2324, PA2550, atuD, PA4435, gcdH, PA1187, PA1022, PA2330, PA4995, PA1535
